# EW-22

Organism: Homo sapiens
Source: Enrichr library DepMap WG CRISPR Screens Sanger CellLines 2019
Set type: genes whose CRISPR knockout reduces the fitness of a cancer cell line
Resource: https://depmap.org/

Genes (332):
ARHGEF35, NAMPT, COG8, PHGR1, XRCC2, NXF2, NMT1, TVP23C-CDRT4, SVBP, MCTS1, FANCI, H2AZ1, MBTPS1, NUP58, SMARCA4, FRG2C, RAB1A, NUMA1, USP36, ATL2, EMC7, NUP35, ARMC10, TRA2B, ZRANB2,
UTP23, MED26, TRIM37, PAF1, TTF1, DPY30, ABRAXAS1, RBM48, RIC1, RFK, KRTAP9-6, WDR46, GLRX3, PPP4R2, CRIPTO, INTS5, NDOR1, FURIN, SHLD2, XRCC3, GET3, CDK4, GTF2H4, NHLRC2, NUDT16L1,
TXNRD1, VPS53, TLK2, DNMT1, DNAJC19, OSBP, DDX3X, KRTAP5-8, HUWE1, HMGB3, RTEL1, GET4, SSX3, SLC25A5, CCDC86, RPN2, RSRC2, AK4, H2AC12, CAND1, PPAT, BRD7, EIF3K, HUS1, EAPP,
TUBG2, PHF10, RANBP1, DIS3, CTC1, EXOC5, CSTF1, SNRPC, RAP1B, MIS18BP1, UROD, IREB2, AMD1, PPIE, ORC5, HEXIM1, RANBP2, RGS13, LARP7, BARD1, RAB10, WDR26, NSMCE4A, FBLIM1, SFSWAP,
ARPC3, ING3, CCNL1, OTUD5, SOD2, NSMCE3, SRP72, RBSN, IRS2, RPS19BP1, UNC50, ELP5, PDCD6IP, CEP55, DYNLL1, CCNB1, TRAIP, GAPDH, FAR2, TPI1, NAA25, USP8, SMCHD1, GTF3C5, VRK1,
CROCC, PPP2R3C, MST1, RNF168, YY1, JMJD6, XAGE3, AK3, AKTIP, ATP13A1, XRN1, RNF8, PPRC1, PAPOLA, BTBD7, PRR5-ARHGAP8, ARID4B, SAFB, NOC4L, CUL2, CIRSR, TYMS, KRTAP19-6, GTF2IRD2B, MED29,
PIM2, SUMO2, MBTD1, PFN1, PGAM1, SKA3, H2BC12, KDM1A, PRAMEF11, EDC4, TRAPPC13, FXN, PRP4K, PAICS, ORC3, SUZ12, DRD5, INTS12, EIF4G2, FTH1, ATP1B3, RANBP9, MAP1LC3B, EIF3H, EEF1G,
DAP, TAF5, ACTR1A, HYOU1, KRTAP10-4, EP400, GNG5, LIN54, PI4KB, C6orf89, VPS54, HEPN1, RPN1, ATMIN, RAB1B, CWF19L2, CD3D, MT1B, SAR1A, CXXC1, SAP130, SLC25A38, BCL11B, KDM2A, BOLA3,
TACC3, EXOC8, LCE5A, FECH, DEFB103B, COG1, TTF2, STAG1, IGF1R, DDX51, ZNF285, POTEG, RFC1, TAF2, OGDH, PARL, CEP192, STN1, GTF3C3, PPP1R15B, DNAJC9, URM1, ISY1-RAB43, SSX5, YEATS4,
RPL36AL, GFER, USP7, KRTAP12-4, CTU2, COX20, NOL11, MMS19, KIF14, SUGT1, CTDNEP1, KIFBP, SRPRB, KRTAP19-7, TCERG1, COX19, SCGB1C1, SMS, RNF103-CHMP3, CHCHD3, TRAPPC2L, PPP1R14B, UBA3, REV3L, ABHD17A,
TAX1BP3, FLI1, WDR7, THG1L, FDPS, RAD9A, HSBP1, VCF2, SMG7, BPTF, MYBL2, GABPB1, UBE2H, MVD, NOLC1, ZC3H13, RGPD2, SSBP3, AP1S2, WAC, KAT5, VCX, RPAIN, AMY1B, RLIM,
BORA, CIT, EIF3L, NAA30, DDX11, ARFRP1, GABARAP, ATRX, CDK12, COIL, ATP5PD, TMX2, ATP2C1, UQCRH, FNBP4, EXOC7, DDX19A, ARPC1A, KIF20A, EXOC1, IDI1, COG3, MARCHF5, CCDC174, KPNA4,
TRMT11, KRT8, MLST8, ARL1, PPIL1, GTF3C4, GOLGA6B, OSTC, UBE2N, RBM10, MAU2, FPGS, SLC38A2, UBR5, GPX4, VCX2, DHPS, KAT2A, PNISR, PPP1CA, SNX19, KRT86, EIF4B, NIPBL, BNIP3,
CORT, SEC16A, BRD2, DSCC1, KDM8, YWHAZ, MCL1
